# PMC5677954-41536 2017 9 MOESM2 ESM.csv--TAL1 TAL1

Organism: Homo sapiens
Source: Enrichr library Rummagene transcription factors
Set type: gene sets mined from supplementary tables of open-access papers
Resource: https://rummagene.com/

Genes (43):
- ABCG1 (ATP binding cassette subfamily G member 1)
- CSNK2A1 (casein kinase 2 alpha 1)
- HBD (hemoglobin subunit delta)
- FGF21 (fibroblast growth factor 21)
- EPO (erythropoietin)
- CCR5 (C-C motif chemokine receptor 5)
- FBN1 (fibrillin 1)
- ANXA7 (annexin A7)
- AGPAT2 (1-acylglycerol-3-phosphate O-acyltransferase 2)
- CDH5 (cadherin 5)
- TCF7L2 (transcription factor 7 like 2)
- TLR9 (toll like receptor 9)
- EFEMP2 (EGF-like fibulin extracellular matrix protein 2)
- FMOD (fibromodulin)
- TBL1X (transducin beta like 1 X-linked)
- ADRA1B (adrenoceptor alpha 1B)
- ZBTB7A (zinc finger and BTB domain containing 7A)
- HBB (hemoglobin subunit beta)
- EPB41 (erythrocyte membrane protein band 4.1)
- FOXC2 (forkhead box C2)
- E2F4 (E2F transcription factor 4)
- TRIB3 (tribbles pseudokinase 3)
- GFI1B (growth factor independent 1B transcriptional repressor)
- TFRC (transferrin receptor)
- CIDEB (cell death inducing DFFA like effector b)
- TLR2 (toll like receptor 2)
- F3 (coagulation factor III, tissue factor)
- ACTA2 (actin alpha 2, smooth muscle)
- CDH2 (cadherin 2)
- TLR3 (toll like receptor 3)
- WNT11 (Wnt family member 11)
- TBL1Y (transducin beta like 1 Y-linked)
- VASP (vasodilator stimulated phosphoprotein)
- B4GALT1 (beta-1,4-galactosyltransferase 1)
- TWIST2 (twist family bHLH transcription factor 2)
- ANKRD17 (ankyrin repeat domain 17)
- FUT8 (fucosyltransferase 8)
- VGLL3 (vestigial like family member 3)
- ABCA1 (ATP binding cassette subfamily A member 1)
- CSNK2A3 (casein kinase 2 alpha 3)
- AMHR2 (anti-Mullerian hormone receptor type 2)
- ADAM10 (ADAM metallopeptidase domain 10)
- TOB1 (transducer of ERBB2, 1)

Study: PMC5677954
